# CUB

Organism: Caenorhabditis elegans
Source: WormEnrichr library Pfam Domains 2019
Set type: genes whose proteins contain a domain or belong to a family

Genes (9):
nas-29, dpy-31, nas-39, sol-1, atrn-1, toh-1, mig-13, nas-38, nas-36
